Set: membrane hyperpolarization
Species: Homo sapiens
Database: Harmonizome dataset GO Biological Process Annotations 2015
Description: The process in which membrane potential changes in the hyperpolarizing direction from the resting potential, usually from negative to more negative. (Gene Ontology, GO_0060081)
Link: http://amigo.geneontology.org/amigo/term/GO:0060081
Set type: biological process

Genes (24):
ADIPOQ, ADRB1, ATP1A1, CACNG2, CASP1, CFTR, CHRNA4, CRTC1, DRD4, GLRA1, GRIK1, GRIK2, IGSF9B, KCNA5, KCNJ10, KCNQ3, NLGN2, NLGN3, PARK7, PRKCZ, RIMS1, RIMS2, SLC26A3, UNC13B
